Relations of Homo sapiens ARG2 in curated interaction databases, through Pathway Commons

ARG2 interacts with ARG1 (IntAct/BioGRID/HPRD) [PMID 11849441, 28514442, 33961781]; BAG5 (IntAct/BioGRID) [PMID 30833792]; C1QBP (BioGRID) [PMID 32877691]; CLIC6 (IntAct) [PMID 35914814]; CLPP (BioGRID) [PMID 31056398, 32628020]; CPT2 (BioGRID) [PMID 26186194]; DDX59 (BioGRID) [PMID 33961781]; DHX34 (BioGRID) [PMID 33961781]; FOXD4L6 (IntAct) [PMID 32814053]; GFM1 (BioGRID) [PMID 32877691]; HNF4A (BIND) [PMID 14988562]; HNRNPH1 (BioGRID) [PMID 26760575]; HSCB (IntAct/BioGRID) [PMID 28380382]; MATN4 (IntAct/BioGRID) [PMID 28514442, 33961781]; NT5E (BioGRID) [PMID 33961781]; PPP1R3C (BioGRID) [PMID 33961781]; STK11 (IntAct/BioGRID) [PMID 25640309]; ZMYND8 (BioGRID) [PMID 31753913].